Organism: Homo sapiens
Source: Harmonizome dataset HMDB Metabolites of Enzymes
Set type: metabolite
Association: protein-metabolite associations by manual literature curation
Measurement: association by literature curation

Genes (34):
- SLC27A1 (solute carrier family 27 member 1)
- CPT1A (carnitine palmitoyltransferase 1A)
- APOC3 (apolipoprotein C3)
- CPT2 (carnitine palmitoyltransferase 2)
- MTTP (microsomal triglyceride transfer protein)
- LPL (lipoprotein lipase)
- P4HB (prolyl 4-hydroxylase subunit beta)
- PLB1 (phospholipase B1)
- PNLIPRP1 (pancreatic lipase related protein 1)
- DGAT1 (diacylglycerol O-acyltransferase 1)
- APOE (apolipoprotein E)
- MOGAT3 (monoacylglycerol O-acyltransferase 3)
- PNPLA4 (patatin like domain 4, phospholipase and triacylglycerol lipase)
- MOGAT1 (monoacylglycerol O-acyltransferase 1)
- PNPLA3 (patatin like domain 3, 1-acylglycerol-3-phosphate O-acyltransferase)
- LIPA (lipase A, lysosomal acid type)
- LIPG (lipase G, endothelial type)
- MGLL (monoglyceride lipase)
- PNLIPRP2 (pancreatic lipase related protein 2 (gene/pseudogene))
- APOA4 (apolipoprotein A4)
- LIPC (lipase C, hepatic type)
- CEL (carboxyl ester lipase)
- LIPF (lipase F, gastric type)
- CES1 (carboxylesterase 1)
- DGAT2 (diacylglycerol O-acyltransferase 2)
- LIPE (lipase E, hormone sensitive type)
- CETP (cholesteryl ester transfer protein)
- CPT1B (carnitine palmitoyltransferase 1B)
- PNLIP (pancreatic lipase)
- APOA5 (apolipoprotein A5)
- CD36 (CD36 molecule (CD36 blood group))
- APOB (apolipoprotein B)
- APOA1 (apolipoprotein A1)
- MOGAT2 (monoacylglycerol O-acyltransferase 2)

Gene list: TG(20:3(5Z,8Z,11Z)/18:1(9Z)/20:3n6)
Link: http://www.hmdb.ca/metabolites/HMDB51055
